# neurodegeneration with brain iron accumulation

Organism: Xenopus laevis
Source: Alliance of Genome Resources disease annotations
Evidence codes: IEA electronic annotation

A neurodegenerative disease characterized by progressive iron accumulation in the basal ganglia and other regions of the brain, resulting in extrapyramidal movements, such as parkinsonism and dystonia.

Associated genes (6):
- crat.S (carnitine O-acetyltransferase b L homeolog): implicated via orthology, IEA based on CRAT (Hsa)
- reps1.L (RALBP1 associated Eps domain containing 1 L homeolog): implicated via orthology, IEA based on REPS1 (Hsa)
- crata.L (carnitine O-acetyltransferase a L homeolog): implicated via orthology, IEA based on CRAT (Hsa)
- fth1.S (ferritin, heavy polypeptide 1, gene 1 S homeolog): implicated via orthology, IEA based on FTH1 (Hsa)
- crat.L (carnitine O-acetyltransferase b L homeolog): implicated via orthology, IEA based on CRAT (Hsa)
- fth1.L (ferritin, heavy polypeptide 1, gene 1 L homeolog): implicated via orthology, IEA based on FTH1 (Hsa)

Further genes annotated to more specific terms (12):
- pla2g6.S (phospholipase A2 group VI S homeolog)
- sncg.S (synuclein gamma S homeolog)
- snca.S (synuclein alpha S homeolog)
- pank2.L (pantothenate kinase 2 L homeolog)
- coasy.L (Coenzyme A synthase L homeolog)
- sncb.L (synuclein beta L homeolog)
- sncb.S (synuclein beta S homeolog)
- c4h19orf12.S (chromosome 4 C19orf12 homolog S homeolog)
- snca.L (synuclein alpha L homeolog)
- pla2g6.L (phospholipase A2 group VI L homeolog)
- wdr45.S (WD repeat domain 45 S homeolog)
- sncg.L (synuclein gamma L homeolog)

Identifier: DOID:0110734
Synonyms: NBIA; neurodegeneration with brain iron accumulation (NBIA)
Parent terms: is a neurodegenerative disease; is a iron metabolism disease; is a neuroaxonal dystrophy
Child terms with annotated genes: neurodegeneration with brain iron accumulation 2A (2); neurodegeneration with brain iron accumulation 2B (2); neurodegeneration with brain iron accumulation 4 (1); neurodegeneration with brain iron accumulation 5 (1); neurodegeneration with brain iron accumulation 6 (1); pantothenate kinase-associated neurodegeneration (7)
